# sodium channel complex

Organism: Canis lupus familiaris
Source: Gene Ontology annotations
Aspect: cellular component
Evidence codes: IBA biological aspect of ancestor; IEA electronic annotation; ISS sequence or structural similarity

An ion channel complex through which sodium ions pass.

Genes annotated directly (3):
- SCN1A (sodium voltage-gated channel alpha subunit 1): part of, IEA
- SCN5A (sodium voltage-gated channel alpha subunit 5): part of, IEA
- SCNN1B (sodium channel epithelial 1 subunit beta): part of, IBA; IEA; ISS

Genes annotated directly: part of, IBA; IEA (4):
- SCNN1A (sodium channel epithelial 1 subunit alpha)
- SCNN1D (sodium channel epithelial 1 subunit delta)
- SCNN1G (sodium channel epithelial 1 subunit gamma)
- UNC80 (unc-80 homolog, NALCN channel complex subunit)

Further genes annotated to more specific terms (18):
SCN8A, GRIK5, SCN3B, SCN10A, SCN9A, SCN2B, A0A8I3MQN7, GRIK2, SCN7A, NALF1, SCN3A, SCN2A, SCN4A, SCN1B, GRIK3, SCN11A, CACNA1I, CACNA1B

Identifier: GO:0034706
Parent terms: is a cation channel complex
Child terms with annotated genes: voltage-gated sodium channel complex (17); kainate selective glutamate receptor complex (3)
